Transcription factor: Elf4 (E74 like ETS transcription factor 4)
Species: Mus musculus
Database: TransmiR v3, ChIP-seq

Level 1: binding at a predicted promoter (117):
mmu-mir-26b, mmu-mir-2861, mmu-mir-7073, mmu-mir-652, mmu-mir-7011, mmu-mir-21c, mmu-mir-6911, mmu-mir-8102, mmu-mir-23a, mmu-mir-5119, mmu-mir-7671, mmu-mir-5135, mmu-mir-101c, mmu-mir-6915, mmu-mir-138-2, mmu-mir-6926, mmu-mir-7050, mmu-mir-27a, mmu-mir-1970c, mmu-mir-7650, mmu-mir-6376, mmu-mir-1903, mmu-mir-6399, mmu-mir-695, mmu-mir-350,
mmu-mir-6943, mmu-mir-22, mmu-mir-30c-1, mmu-mir-702, mmu-mir-12191, mmu-mir-27b, mmu-mir-1945, mmu-mir-1190, mmu-mir-6361, mmu-mir-1970b, mmu-mir-6974, mmu-mir-1907, mmu-mir-6957, mmu-mir-874, mmu-mir-3473e, mmu-mir-6928, mmu-mir-6953, mmu-mir-5615-2, mmu-mir-466j, mmu-mir-187, mmu-mir-24-2, mmu-mir-151, mmu-mir-484, mmu-mir-191, mmu-mir-5620,
mmu-mir-6919, mmu-mir-698, mmu-mir-25, mmu-mir-5103, mmu-mir-338, mmu-mir-6981, mmu-mir-6922, mmu-mir-7001, mmu-mir-3097, mmu-mir-5627, mmu-mir-12196, mmu-mir-12202, mmu-mir-7045, mmu-mir-6374, mmu-mir-12206, mmu-mir-7014, mmu-mir-7040, mmu-mir-1948, mmu-mir-12180, mmu-mir-155, mmu-mir-1982, mmu-mir-7054, mmu-mir-93, mmu-mir-8107, mmu-mir-1893,
mmu-mir-425, mmu-mir-1941, mmu-mir-126a, mmu-mir-7115, mmu-mir-6980, mmu-mir-6921, mmu-mir-6939, mmu-mir-326, mmu-mir-6914, mmu-mir-10a, mmu-mir-1668, mmu-mir-1962, mmu-mir-8111, mmu-mir-5136, mmu-mir-7677, mmu-mir-1933, mmu-mir-3960, mmu-mir-106b, mmu-mir-7085, mmu-mir-30e, mmu-mir-1231, mmu-mir-23b, mmu-mir-5623, mmu-mir-7656, mmu-mir-7009,
mmu-mir-7023, mmu-mir-5615-1, mmu-mir-1953, mmu-mir-24-1, mmu-mir-146b, mmu-mir-5106, mmu-mir-1956, mmu-mir-7047, mmu-mir-3074-2, mmu-mir-3062, mmu-mir-3971, mmu-mir-6927, mmu-mir-12187, mmu-mir-7053, mmu-mir-3083b, mmu-mir-6397, mmu-mir-7063

Level 2: binding at a promoter supported by high-throughput data (156):
mmu-mir-103-1 mmu-mir-1191a mmu-mir-1192 mmu-mir-1198 mmu-mir-128-1 mmu-mir-140 mmu-mir-146a mmu-mir-148b mmu-mir-1839 mmu-mir-185 mmu-mir-186 mmu-mir-1894 mmu-mir-1929 mmu-mir-1934 mmu-mir-1950 mmu-mir-1951 mmu-mir-1958 mmu-mir-1964 mmu-mir-1b mmu-mir-207 mmu-mir-219b mmu-mir-21a mmu-mir-223 mmu-mir-28a mmu-mir-301a
mmu-mir-3057 mmu-mir-3064 mmu-mir-3066 mmu-mir-3068 mmu-mir-3069 mmu-mir-3077 mmu-mir-3082 mmu-mir-3084-1 mmu-mir-3084-2 mmu-mir-3091 mmu-mir-3098 mmu-mir-30d mmu-mir-3101 mmu-mir-320 mmu-mir-33 mmu-mir-3473g mmu-mir-3569 mmu-mir-3572 mmu-mir-3620 mmu-mir-423 mmu-mir-486a mmu-mir-5100 mmu-mir-511 mmu-mir-5113 mmu-mir-5116
mmu-mir-5125 mmu-mir-5618 mmu-mir-5621 mmu-mir-5622 mmu-mir-5625 mmu-mir-6345 mmu-mir-6359 mmu-mir-6371 mmu-mir-6391 mmu-mir-6400 mmu-mir-6418 mmu-mir-6516 mmu-mir-6541 mmu-mir-671 mmu-mir-686 mmu-mir-6897 mmu-mir-6900 mmu-mir-6902 mmu-mir-6905 mmu-mir-6910 mmu-mir-6912 mmu-mir-6913 mmu-mir-692-1 mmu-mir-6929 mmu-mir-6931
mmu-mir-6936 mmu-mir-6942 mmu-mir-6946 mmu-mir-6948 mmu-mir-6954 mmu-mir-6955 mmu-mir-6960 mmu-mir-6966 mmu-mir-6967-1 mmu-mir-6967-2 mmu-mir-697 mmu-mir-6970 mmu-mir-6971 mmu-mir-6975 mmu-mir-6976 mmu-mir-6979 mmu-mir-6984 mmu-mir-6985 mmu-mir-6987 mmu-mir-6989 mmu-mir-6990 mmu-mir-6992 mmu-mir-6998 mmu-mir-7002 mmu-mir-7003
mmu-mir-7008 mmu-mir-7012 mmu-mir-7015 mmu-mir-7017 mmu-mir-7022 mmu-mir-7026 mmu-mir-7027 mmu-mir-7034 mmu-mir-7036a mmu-mir-7037 mmu-mir-704 mmu-mir-7051 mmu-mir-7052 mmu-mir-7057 mmu-mir-7059 mmu-mir-706 mmu-mir-7060 mmu-mir-7061 mmu-mir-7064 mmu-mir-7067 mmu-mir-7068 mmu-mir-7069 mmu-mir-707 mmu-mir-7081 mmu-mir-7089
mmu-mir-709 mmu-mir-7116 mmu-mir-719 mmu-mir-7219 mmu-mir-7235 mmu-mir-7237 mmu-mir-761 mmu-mir-7646 mmu-mir-7647 mmu-mir-7651 mmu-mir-7652 mmu-mir-7663 mmu-mir-7668 mmu-mir-7669 mmu-mir-7670 mmu-mir-7672 mmu-mir-7674 mmu-mir-7675 mmu-mir-7676-1 mmu-mir-7676-2 mmu-mir-7682 mmu-mir-8092 mmu-mir-8094 mmu-mir-8098 mmu-mir-8103
mmu-mir-8106 mmu-mir-8112 mmu-mir-8118 mmu-mir-872 mmu-mir-877 mmu-mir-9769
